Organism: Homo sapiens
Source: Rat Genome Database Pathway Ontology annotations
Evidence codes: EXP inferred from experiment

Genes annotated directly: EXP from SMPDB (34):
- GRIN2A (glutamate ionotropic receptor NMDA type subunit 2A)
- SLC6A4 (solute carrier family 6 member 4)
- SCN1B (sodium voltage-gated channel beta subunit 1)
- FXYD2 (FXYD domain containing ion transport regulator 2)
- ATP1B3 (ATPase Na+/K+ transporting subunit beta 3)
- KCNIP2 (potassium voltage-gated channel interacting protein 2)
- KCND2 (potassium voltage-gated channel subfamily D member 2)
- ATP1A4 (ATPase Na+/K+ transporting subunit alpha 4)
- SLC6A2 (solute carrier family 6 member 2)
- CACNB1 (calcium voltage-gated channel auxiliary subunit beta 1)
- POMC (proopiomelanocortin)
- PCSK2 (proprotein convertase subtilisin/kexin type 2)
- ATP1B1 (ATPase Na+/K+ transporting subunit beta 1)
- CYP1A2 (cytochrome P450 family 1 subfamily A member 2)
- CYP2C19 (cytochrome P450 family 2 subfamily C member 19)
- CACNA2D2 (calcium voltage-gated channel auxiliary subunit alpha2delta 2)
- HTR1A (5-hydroxytryptamine receptor 1A)
- ATP1A1 (ATPase Na+/K+ transporting subunit alpha 1)
- CHRNA4 (cholinergic receptor nicotinic alpha 4 subunit)
- CYP3A4 (cytochrome P450 family 3 subfamily A member 4)
- CYP2D6 (cytochrome P450 family 2 subfamily D member 6 (gene/pseudogene))
- ATP1B4 (ATPase Na+/K+ transporting family member beta 4)
- ATP1A3 (ATPase Na+/K+ transporting subunit alpha 3)
- GRIN3A (glutamate ionotropic receptor NMDA type subunit 3A)
- DRD1 (dopamine receptor D1)
- GRIN1 (glutamate ionotropic receptor NMDA type subunit 1)
- ATP1A2 (ATPase Na+/K+ transporting subunit alpha 2)
- SCN10A (sodium voltage-gated channel alpha subunit 10)
- ADRA1A (adrenoceptor alpha 1A)
- CACNA1A (calcium voltage-gated channel subunit alpha1 A)
- ATP1B2 (ATPase Na+/K+ transporting subunit beta 2)
- SLC6A3 (solute carrier family 6 member 3)
- OPRM1 (opioid receptor mu 1)
- CHRNB2 (cholinergic receptor nicotinic beta 2 subunit)

Pathway: imipramine pharmacodynamics pathway
The pathway of imipramine-target interaction and of the biochemical or physiological responses to drug. The drug is used in the treatment of major depression and its effect results from inhibition of serotonin and norepinephrine neurotransmitter reuptake. Genetic variations can cause differences in the response of the organism to the drug.
Identifier: PW:0001987
Parent terms: is a imipramine drug pathway
